Disease: Polymicrogyria with or without Vascular-Type Ehlers-Danlos Syndrome
Species: Rattus norvegicus
Database: Rat Genome Database disease ontology annotations
Description: An autosomal recessive disorder with a highly variable phenotype. Although all patients have polymicrogyria and other variable structural brain anomalies on imaging, only some show developmental delay and/or seizures.
Identifier: DOID:9000950
Synonyms: PMGEDSV; Polymicrogyria with or without vascular-type EDS
Parent terms: is a polymicrogyria; is a vascular type Ehlers-Danlos syndrome
Evidence codes: ISO sequence orthology

Genes annotated directly (1):
- Col3a1 (collagen type III alpha 1 chain): ISO from OMIM; ISO from ClinVar PMID:10706896
